Organism: Homo sapiens
Source: Enrichr library ARCHS4 TFs Coexp
Set type: genes whose expression correlates most with the named gene across public RNA-seq samples
Resource: http://amp.pharm.mssm.edu/archs4

Genes (299):
ABCG1, AC005740.3, AC006153.3, AC007383.6, AC009977.1, AC012454.4, AC013410.1, AC019129.1, AC073850.6, AC084219.2, AC092106.1, AC112497.1, ACACB, ACADS, ACADVL, ACLY, ACO1, ACOT2, ACOX1, ACSF2, ACSL1, ACSS2, ADAM3B, ADIPOQ, AGGF1P1,
AGGF1P10, AGPAT2, ALDH1L1, AOC3, AP000620.1, APMAP, AQP7, AQP7P1, ARHGAP20, ARMCX3, ATP5F1A, ATP5F1AP7, ATP5PDP1, ATP8B4, BAHCC1, BARX1, BOK, C14orf180, C22orf15, CABLES1, CAMK1, CBX3P4, CCDC144NL, CCDC24, CCNJ,
CCT4P1, CD36, CEBPA, CH17-39B16.1, CIDEA, CIDEC, CIMAP1C, CNST, CNTFR, COG4, CPSF4L, CPT2, CS, CTA-253N17.1, CTC-756D1.1, CTD-2083E4.5, CTD-2228K2.2, CTD-2285G11.1, CTD-2521M24.13, CTD-2561J22.1, CTD-2574D22.6, CYP20A1, DBI, DDO, DENND1A,
DGAT2, DLL1, DOCK11, DRD2, DTX4, EARS2, ECHDC1, EEF1A1P30, EEF1A1P34, EN1, ENO1P2, ESF1, FABP3, FABP4, FADS1, FADS2, FAR2, FASN, FDFT1, FDPS, FGF16, FGFBP3, FGFRL1, FNDC4, FP325317.1,
FTCDNL1, G0S2, GABRR1, GBE1, GFI1, GFY, GLYATL1P4, GLYCTK, GOLGA2P8, GOLGA8J, GOLGA8N, GOLPH3L, GPAM, GPD1, GPT2, HACL2, HADHA, HADHB, HMGB3P6, HMGN1P28, HNRNPA1, HNRNPA1P34, HNRNPA1P41, HNRNPA1P62, HNRNPA1P73,
HNRNPA3P1, HNRNPK, HNRNPMP1, HOXD3, HSDL1, IGDCC3, ISCA2P1, ITGA7, ITGA8, ITGAD, KDM8, KIAA1586, KRABD5, KRT8P12, LAMP5, LETM1, LGALS12, LHX4, LHX8, LIPE, LIPT2, LPCAT3, LPL, LVRN, MACROH2A2,
MBL1P, MCRIP2, ME1, METTL17, MLNR, MOGAT1, MRAP, MTARC1, MTRNR2L12, MVD, MYCL, MYO5BP2, N4BP2, NALCN, NANOGP4, NDUFA5P2, NDUFB1P1, NEUROD4, NEUROG1, NKAIN4, NKX2-1, NMD3P1, NPAP1, NR1H3, NSDHL,
NUDT12, NUTF2P6, OR2W3, PC, PCBP4, PCDH18, PCDHB12, PCDHGB1, PCOLCE2, PDE1B, PDE3B, PDZRN4, PEX1, PEX19, PGD, PHF14, PHF21B, PLEKHG6, PLIN1, PLPPR3, PLTP, PNPLA2, PNRC2P1, POLR3D, PPARG,
PPIAP15, PPP1R27, PRRT4, PRXL2A, PSPC1, PTCHD3P2, PYGO1, RALGAPA1P1, RAVER2, RBM48P1, RDH5, RETSAT, RHBDL3, RIIAD1, RIPPLY3, RNFT1P3, RP1-128M12.3, RP1-273G13.2, RP11-1070A24.1, RP11-146E13.5, RP11-165N19.2, RP11-216L13.17, RP11-216L13.21, RP11-216N14.5, RP11-235D19.2,
RP11-306K13.1, RP11-321A17.3, RP11-322E11.1, RP11-322E11.6, RP11-325E14.2, RP11-343C2.10, RP11-364B14.3, RP11-393I2.2, RP11-432B6.3, RP11-458I7.1, RP11-471L13.3, RP11-472F14.4, RP11-488C13.1, RP11-521C10.1, RP11-529F4.1, RP11-536C10.1, RP11-598P20.3, RP11-690I21.1, RP11-708H21.1, RP11-712B9.6, RP11-736N17.11, RP11-78F17.3, RP11-814E24.3, RP11-81A1.3, RP11-83M16.3,
RP13-210D15.8, RP3-509L4.3, RP5-1047A19.6, RP5-1173I20.1, RPL21P109, RPL23AP34, RPL35P6, RPL7P9, RPS20P15, RPS4XP15, SCAF8, SCD, SGK2, SHLD2P2, SLC25A1, SLC7A10, SMARCA5, SNRPCP6, SPACDR, SPART, SQLE, SREBF1, SRGAP3, STBD1, TEX14BP,
THRSP, TIA1, TIFAB, TIMP4, TMEM184C, TMEM53, TPMTP1, TRHDE, TSPAN19, TUBG1P, UCP1, VXN, WDR25, ZDHHC22, ZNF212, ZNF221, ZNF223, ZNF329, ZNF516, ZNF551, ZNF559-ZNF177, ZNF727, ZNF77, ZNF770

Gene list: NEUROG3 human tf ARCHS4 coexpression
